Organism: Homo sapiens
Source: Enrichr library Jensen COMPARTMENTS
Set type: proteins located in a subcellular compartment
Resource: http://compartments.jensenlab.org/

Genes (12):
- AMBRA1 (autophagy and beclin 1 regulator 1)
- ATG12 (autophagy related 12)
- ATG14 (autophagy related 14)
- ATG5 (autophagy related 5)
- BECN1 (beclin 1)
- GABARAPL1 (GABA type A receptor associated protein like 1)
- GABARAPL2 (GABA type A receptor associated protein like 2)
- NRBF2 (nuclear receptor binding factor 2)
- PIK3C3 (phosphatidylinositol 3-kinase catalytic subunit type 3)
- PIK3R4 (phosphoinositide-3-kinase regulatory subunit 4)
- ULK1 (unc-51 like autophagy activating kinase 1)
- WIPI1 (WD repeat domain, phosphoinositide interacting 1)

Gene list: Phosphatidylinositol 3-kinase complex, class III, type I
